Organism: Canis lupus familiaris
Source: Gene Ontology annotations
Aspect: molecular function
Evidence codes: IEA electronic annotation

Genes annotated directly (1):
- ASL: enables, IEA

GO term: argininosuccinate lyase activity
Catalysis of the reaction: N-(L-arginino)succinate = fumarate + L-arginine.
Identifier: GO:0004056
Parent terms: is a amidine-lyase activity
